CTD Gene-Chemical Interactions
Organism: Homo sapiens
Source: Harmonizome
Chemical-gene interactions curated from literature

## eicosapentaenoic acid ethyl ester
Genes: LEP

## peroxycarbonic acid
Genes: SOD1

## 17 alpha,20 beta-dihydroxypregn-4-en-3-one
Genes: AR

## Benzenaminium, 4,4'-(3-oxo-1,5-pentanediyl)bis(N,N-dimethyl-N-2-propenyl-), Dibromide
Genes: ACHE

## Heptanoic Acids
Genes: IL1A, PPARA, PPARD, PPARG

## fluazifop-butyl
An aromatic ether that has formula C19H20F3NO4. (Chemical Entities of Biological Interest Ontology, CHEBI_5097)
Genes: ESR1

## dimethyl fumarate
An enoate ester resulting from the formal condensation of both carboxy groups of fumaric acid with methanol. Used for treatment of adults with relapsing forms of multiple sclerosis. (Chemical Entities of Biological Interest Ontology, CHEBI_76004)
Genes: HMOX1, IFNG, NQO1, PDGFB

## 3-(2-(3-guanidino-2-methyl-3-oxo-propenyl)-5-methylphenyl)-N-isopropylidene-2-methyl-acrylamide dihydrochloride
Genes: SLC9A3, SLC9A8

## N-ethoxymethyl-3-amino-1,2,4-benzotriazine-1,4-dioxide
Genes: CASP3, CASP9, HIF1A, PARP1

## adenosine diphosphate-ferric chelate
Genes: DLD

## (4-(5-(4-fluorophenyl)-2-methylsulfanyl-3H-imidazol-4-yl)pyridin-2-yl)-(1-phenylethyl)amine
Genes: IL6, MAPKAPK2, PTGS2

## 11,15-dioxo-9-hydroxy-2,3,4,5-tetranorprostan-1,20-dioic acid
Genes: HPGDS, PTGDS, PTGS1

## methyl 2-cyano-3,12-dioxooleana-1,9(11)-dien-28-oate
Genes: NOS2, NQO1

## 16 alpha-iodoestradiol
Genes: ESR1, ESR2

## 5-butyl-7-chloro-6-hydroxybenzo(c)quinolizinium
Genes: CFTR

## 9,10-epoxy-12-octadecenoic acid
Genes: PPARG

## N-(2-(o-methoxyphenyl)ethyl)-N-ethyl-2-(1-pyrrolidinyl)ethylamine
Genes: SIGMAR1

## potassium perchlorate
Genes: SLC5A5

## 2-(2-((13-amino-2-(4-hydroxybenzyl)-3,14-dioxo-1,4-diazacyclotetradec-7-ene-5-carboxamido)methyl)phenyl)acetic acid
Genes: LNPEP

## alpha-hydroxyalprazolam
Genes: CYP3A4

## 11-hydroxy-delta(9)-tetrahydrocannabinol
A phytocannabinoid that is Delta(9)-tetrahydrocannabinol in which the methyl group at C-11 has been hydroxylated . Major metabolite of Delta(9)-tetrahydrocannabinol. (Chemical Entities of Biological Interest Ontology, CHEBI_77270)
Genes: TRPV2

## 1-(N-(3-ammoniopropyl)-N-(n-propyl)amino)diazen-1-ium-1,2-diolate
Genes: CASP3

## simvastatin acid
Genes: ABCB11

## tetraiodothyroacetic acid
Genes: MAPK1, MAPK3, NCOR1, NCOR2, THRB, TP53

## 2-amino-4-hydroxymethyl-3,8-dimethylimidazo(4,5-f)quinoxaline
Genes: AHR, CYP1A2

## thymidine 5'-diphosphate
Genes: GALE, UXS1

## acetyl tert-butyl dimethylindan
Genes: AR, ESR1

## disodium (R,R)-5-(2-((2-(3-chlorophenyl)-2-hydroxyethyl)-amino)propyl)-1,3-benzodioxole-2,3-dicarboxylate
Genes: ADRB3, GK

## FLB 457
Genes: DRD2

## N(6)-(delta(2)-isopentenyl)adenine
Genes: S100P

